interleukin-5 receptor binding
Macaca mulatta, Gene Ontology annotations

Binding to an interleukin-5 receptor.

Identifier: GO:0005137
Parent terms: is a cytokine receptor binding; is a growth factor receptor binding
Aspect: molecular function
Evidence codes: IEA electronic annotation

Genes annotated directly (2):
- IL5 (interleukin 5): enables, IEA
- SDCBP (syndecan binding protein): enables, IEA
